# regulation of hair follicle development

Organism: Sus scrofa
Source: Gene Ontology annotations
Aspect: biological process
Evidence codes: IEA electronic annotation

Any process that modulates the frequency, rate or extent of hair follicle development.

Genes annotated directly (1):
- HPSE (heparanase): involved in, IEA

Further genes annotated to more specific terms (10):
KRT17 TGFB2 TNF NUMA1 WNT5A FOXN1 FERMT1 TRADD GAL CDH3

Identifier: GO:0051797
Parent terms: is a regulation of hair cycle; is a regulation of multicellular organismal development
Regulates: regulates hair follicle development
Child terms with annotated genes: positive regulation of hair follicle development (9); negative regulation of hair follicle development (2)
